# developmental and epileptic encephalopathy 106

Organism: Xenopus laevis
Source: Alliance of Genome Resources disease annotations
Evidence codes: IEA electronic annotation

A developmental and epileptic encephalopathy characterized by onset of various types of frequent seizures within the first year of life and profound global developmental delay with limited ability to move and absent speech that has material basis in homozygous mutation in the UFSP2 gene on chromosome 4q35.

Associated genes (1):
- ufsp2.L (UFM1-specific peptidase 2 L homeolog): implicated via orthology, IEA based on UFSP2 (Hsa)

Identifier: DOID:0070392
Synonyms: DEE106; early infantile epileptic encephalopathy 106
Parent terms: is a autosomal recessive disease; is a developmental and epileptic encephalopathy
